Silver ion transmembrane transporter complex
Homo sapiens, Enrichr library Jensen COMPARTMENTS

Set type: proteins located in a subcellular compartment
Resource: http://compartments.jensenlab.org/

Genes (53):
FKBP4, COMMD1, HNF1A, COPA, GOLGA1, CCS, APLP2, ATP7A, TSHZ1, PIGB, COX19, ATP7B, SCO2, COPB1, NHS, COX17, RMRP, STS, COPRS, GSTA3, TFF3, EPHA2, MYOF, SLITRK1, SLC31A2,
APLP1, PRDX3, COPZ1, MTF2, SLC11A2, GCLC, SLC31A1, PBK, CLPP, STEAP1, STEAP3, COA5, A2M, SOD1, COX11, NRBF2, CHCHD7, SCO1, CLPX, ATOX1, ATP11A, CP, HTN3, COPZ2, GLRX,
TRPC5, SF3B2, RARB
